Organism: Homo sapiens
Source: CellMarker 2.0
Tissue: Bone marrow
Condition: normal

Marker genes (2):
- CD69 (CD69 molecule): review (PMID 34852222)
- ITGAE (integrin subunit alpha E): reported as CD103; review (PMID 34852222)

Cell type: Memory T cell, Bone marrow
Cell Ontology: CL:0000813
Papers: Heterogeneity of human anti-viral immunity shaped by virus, tissue, age, and sex. Cell reports 2021 (PMID 34852222)
